# lanatoside C CTD 00000952

Organism: Homo sapiens
Source: Enrichr library DSigDB
Set type: genes related to a drug: targets, kinase assay hits, perturbation signatures and literature links
Resource: http://tanlab.ucdenver.edu/DSigDB/DSigDBv1.0/

Genes (29):
- AR (androgen receptor)
- CCL2 (C-C motif chemokine ligand 2)
- CCL4 (C-C motif chemokine ligand 4)
- CCL5 (C-C motif chemokine ligand 5)
- CFTR (CF transmembrane conductance regulator)
- CXCL8 (C-X-C motif chemokine ligand 8)
- EPAS1 (endothelial PAS domain protein 1)
- GMNN (geminin DNA replication inhibitor)
- HTR5A (5-hydroxytryptamine receptor 5A)
- IDH1 (isocitrate dehydrogenase (NADP(+)) 1)
- IL1B (interleukin 1 beta)
- IL6R (interleukin 6 receptor)
- MC4R (melanocortin 4 receptor)
- MITF (melanocyte inducing transcription factor)
- NCOA1 (nuclear receptor coactivator 1)
- NCOA2 (nuclear receptor coactivator 2)
- NCOA3 (nuclear receptor coactivator 3)
- NFE2L2 (NFE2 like bZIP transcription factor 2)
- NR2F2 (nuclear receptor subfamily 2 group F member 2)
- NR5A1 (nuclear receptor subfamily 5 group A member 1)
- NR5A2 (nuclear receptor subfamily 5 group A member 2)
- OPRD1 (opioid receptor delta 1)
- OPRM1 (opioid receptor mu 1)
- PAX8 (paired box 8)
- SMAD3 (SMAD family member 3)
- STK33 (serine/threonine kinase 33)
- TDP1 (tyrosyl-DNA phosphodiesterase 1)
- TNFRSF10B (TNF receptor superfamily member 10b)
- VEGFA (vascular endothelial growth factor A)
